Disease: amelogenesis imperfecta hypomaturation type 2A2
Species: Homo sapiens
Database: GenCC gene-disease validity submissions
Identifier: MONDO:0012926

Genes (1):
- MMP20 (matrix metallopeptidase 20): moderate (autosomal recessive, Ambry Genetics); strong (autosomal recessive, Labcorp Genetics (formerly Invitae)) PMID:12393861 PMID:15557396; strong (autosomal recessive, PanelApp Australia) PMID:15744043 PMID:33600052
